Regulator: HMG20A (high mobility group 20A)
Species: Homo sapiens
Database: RegNetwork

Targets (8):
CCNK, DTNB, HMG20A, HPCAL1, MAGOHB, RBM7, SMAD4, TESC
